Experiment (factor, cell type, genome): RELA GM12891 HG19
Species: Homo sapiens
Database: ChEA3, ENCODE ChIP-seq library
Content: genes bound by the factor in one ENCODE ChIP-seq experiment

Putative targets (1854):
MRPS33 FAU SFT2D3 ITGA4 ZBTB5 BANP MICOS10 NKIRAS2 DUSP22 FBXL19-AS1 CBLL1 MRPL14 SPIB PSMC3IP DUSP5 TALDO1 MASTL FRS2 MYL12A ZEB1 STK11IP ZNF101 SF3B1 SF3B3 ZNF165
DNAJA3 BLOC1S5-TXNDC5 NFKB1 XPO1 EIF1AD CHAC2 SLC39A13 TAF4B LSM14B SLC9A1 HLA-E SNX5 PTMA ROM1 FAM53C KAT5 SLC16A6 USP48 RELCH TMEM135 ARL2 UQCRC2 NDUFAF4 WNT10A FSCN1
NFKBIZ TIMM17A MCL1 POGLUT1 RABGAP1L SLAMF8 SIX5 RAB6A HSPA1L GPR55 ZC3H6 ADNP CDC37 HLA-DQA1 SENP1 ST7 RSU1 ARRDC2 RWDD2B HBS1L CNOT2 FYRD1 IL6ST TRPV3 DNAJC10
SRSF2 ASF1A PSMD13 RPL17 ASXL1 SWAP70 DOT1L ZNF260 SLC3A2 NOLC1 CXCR3 DIXDC1 TMEM138 DENND4B PGBD4 WDR11 CTDP1 FHOD1 RAB21 EML3 NRM PRDM10-DT MAT2A SRPRA PIK3R3
RNF19A ICOSLG ACYP2 NUP188 SAFB DANCR CKS2 RMND1 SENP3 RHOG ZNF226 STAT1 ABHD3 SGO1 DDX50 MAPK14 KLF10 MAPK6 CHD3 ANKRD12 SEC24C SH2B1 POLR2E KDSR SUV39H1
SS18 UFC1 SFT2D1 TET2 MDM4 CENPP NSUN4 SEC23IP AUP1 ZNF143 CSRP2 MIR611 EIF4H CEP295 IFNAR2 SIAH1 MIR1292 NOCT ANO9 MDFIC ZNFX1 RSL1D1 USP4 SAE1 SAR1B
EMC2 HNRNPD ATG16L2 CTPS2 PSMA2 ZHX2 NECAP1 ING1 CWC15 PPFIA1 CUL1 STK35 CLPTM1 PIBF1 SON UXS1 HNRNPR HIGD2A ZNF800 GORAB GGNBP2 TRIM8 RTN3 SH3GL1 SMG7-AS1
ACOX1 SPAG1 RNASEH1 NSRP1 MCCC1 H4C12 WEE1 DNAJC1 RPL37A USP24 ZNF678 MDH1 ZNF425 MRPL48 SNHG20 RBBP4 PSMD1 UBR5 KRI1 RPS19 SNORD55 RFX3 TJAP1 NKIRAS1 REL-DT
LRCH3 DENND4A REPIN1 BAZ1B RPS13 SUB1 CLNS1A MIR4519 NDUFV3 SLC1A5 CDC42SE1 IL15 PFKL HSPE1-MOB4 ALG5 NCF2 NINJ1 CEACAM19 MIR1245B BET1L EIF2S3 CCDC90B BYSL BBIP1 SNORD58B
TTC17 ZNF581 MIR423 ZNF708 VMA22 NUS1 CUL4A POU2F2 MIX23 CDYL2 MINPP1 HSPE1 ACP2 RFX5 NRBF2 SINHCAF UTP3 PPCS UBE2E3 ATAD2B UMODL1 KCNH4 TTC9C TNFSF9 SCAF8
ZNF890P ARL6IP5 FADS2 GDI2 CALM2 LMNB2 RRM2B PAAF1 EPC1 SETD5 PDE4A ZC3H7B ZDHHC13 ZNF775 SLC12A2-DT CDC42EP3 SLC16A9 RRP8 RFFL COPE ATXN1L ESAM MTA2 HPS1 MARCHF6
ZDHHC5 LINC00494 RNPS1 MKI67 CCL22 RAET1K TSPAN15 TLNRD1 RPL29 MRPL39 RPS12 TAF10 KEAP1 INTS6 WAPL TBCC PPP6R1 RPS9 HSP90AB1 PORCN USP49 FEN1 ARHGEF2 IL15RA MIR602
SUSD1 FRMD8 ZBED5 SGPP2 ZRANB3 NUDT22 RPS27 UBL5 NFAT5 MTIF3 TANK MLLT11 TFAM PCF11 ZBTB32 RDX ZFP91 AFTPH SIK3 CD2AP TSPAN4 RB1 ARHGAP15 ZNF174 SAFB2
MRPL49 CAHM FBXO31 ANO6 PATL1 CARD8-AS1 H3-3A ZNF398 RPL4 ANXA4 PTGIR JAM2 ZNF341 FBXO46 NEDD4L JUND ZWILCH APBA3 MIR1539 AP1G1 GCFC2 NECAP2 UBE2D1 RPS14 LILRB1
CCNT2 NBN B2M TXNL4A ZNF518A H2BC11 CYLD RND1 SCAMP3 TMEM63B STX5 SERPINH1 BUD13 ACBD3 SEPTIN11 NUDT5 BORCS8-MEF2B ZBTB21 WDR1 MBD1 CNOT1 MALAT1 ARL6IP6 FAM3C CHORDC1
ABI1 DDX5 GPCPD1 RPS10 NRDC PSIP1 ARL2-SNX15 TGIF2 ST7-OT4 VPS29 NDUFA10 HMG20A MYLK-AS1 MMP9 ORAI2 PNISR MEMO1 LSM14A IMP3 SPATC1 MIR4322 PEX12 RPL18A PLEKHM3 PAN3
UEVLD EIF2B4 SYMPK PPIL6 RNF125 DPM1 TAF1D ETFDH RANBP3 ZNF24 EBI3 ICAM3 SLC2A1 SCAMP4 GPR132 MIR27A SPINT2 TNFRSF14 MPDU1 MIR4453HG SNORD60 ATM STIP1 ZNF3 ZFAS1
BTBD19 ZNF827 TECPR2 RETSAT RMDN1 TYW5 RALA PANX1 ZNF546 OR7E91P FOXP4 CYB5R4 KCNQ1OT1 ST7L CDK19 COG8 HNRNPU ZNF490 ERO1B JAGN1 USP16 MOB3A TFAP2A PURB PPA2
SLC35E1 PCID2 MPEG1 IFNGR2 H4C9 VPS28 MIR4449 PWWP2A MTMR14 LAMTOR2 TRIB1 PAK1 ZNF763 MALT1 RAD51B RBM14-RBM4 DDX21 RPL31 FNBP4 TRIM33 TMEM131 SIK1 NDUFB1 MINDY3 CYBRD1
DTX4 IZUMO4 MBD3 KDM4C NOL8 SERF2 ZNF506 FAM76B SMC3 FCER2 SNORD26 KMT2E-AS1 KLHL5 RFXANK RPS26 SNX14 IL23A RIC1 NIBAN3 VRK2 NSUN6 SRSF7 SEMA7A CUEDC2 QTRT2
RPSA USP37 FBXL17 EIF3A AGPAT5 SYPL1 TCF12 TBCB PPFIBP2 NTN1 TOB2 RPS8 COQ8B COPB1 RBM14 GATAD2B ELMOD3 RPS10-NUDT3 PLA2G4C IL4I1 COX8A FERMT3 B9D2 VPS26B NFYA
BLNK TSG101 MTHFR KPNB1 IQGAP2 RPS4X GPR108 PABPC4 PBX2 MRPS12 LRP6 PRDM15 HMGCL POLR2G KIF18A RAD21-AS1 RBX1 PIK3CA BCLAF1 SLC25A45 EED MFSD2A ACKR3 STT3B ZC3H15
KARS1 PRMT3 PSMA6 LZIC H2AC15 CIRBP KMT2B ARID4B USP9X NMI IBTK RPL39L TRAF3 CTC1 AKR1B15 FBXO5 FGF17 UGGT1 FLI1 MRPL18 DPP3 GADD45A RPS2 PELO UTP15
MELTF-AS1 NUP153 KREMEN2 ZSCAN12 MAP3K20 PFN1 RAB4B GADD45B MIR3610 SP3 JRKL GCSAM CHRNA6 XPO6 MX2 FNTA DHX15 ZFAND5 STXBP3 NAMPT CLCN6 RC3H2 PRR18 SF3B2 EIF5
PRRT3 SPN ELP4 CDC50A SLC30A7 RICTOR MARF1 MIR3652 ZNF644 H4C5 SSBP2 IGFLR1 PLCL2 SLC35A4 TM7SF2 FDXR UBTD2 VAV2 DOHH RRAD TTF2 GSTO2 HNRNPA1 CD164 TMEM50B
CYP2R1 TUT1 FAM110A HEY1 DDX47 AKT1S1 MYB PRMT1 PSMG3 ATXN2L TMEM126B FEM1B APOBR FXN NR1H3 GADD45GIP1 MRPL30 POLM NDUFS8 IL32 PIGX RAD9B TESC HINFP TOMM6
DHX58 SRSF1 RPL13 TAB1 TM7SF3 ATG12 NIN MAP1LC3B UPP1 FCMR ZMAT3 ST7-AS1 CREB1 SELENOT NIBAN1 REXO1 CALR MIR17HG KAT6B PHRF1 AP3S1 DNAJB2 RNASEH1-DT EDDM3B ZNF563
GGPS1 EEF1A1 DOCK2 TRAPPC4 AP1AR WDR43 CFLAR-AS1 PCNA-AS1 BMAL1 CDC14A PPP1CA ARID5A FNDC3B ZNF335 NELFA GALNT6 MAP4K1 FANCF PRDX5 TEN1 NOP53 NOP56 LIMD2 FASTK OAS3
ITPR1 KMT2E BDNF-AS SNORA21 OGFOD2 MAP4K2 ARL5B FBXO15 DXO API5 BLOC1S5 MLF2 TFE3 FOXJ3 CNPY3 DRAM1 GTF3C6 SLC15A3 HEXIM2 AGPAT4 DLD GEM RHOH LY96 PDAP1
UBALD2 COMMD3 RHEBL1 CNOT9 DOLK CCDC124 IL2RG GABPB1 CAGE1 HERC4 P4HA1 PLIN2 PSMA4 ZNF292 ARF6 NDUFB3 IRF7 BICRA RPL36A-HNRNPH2 SF3B5 CPSF7 COPS4 EPM2A SDHD POLRMT
TRIP4 RPS15 MANBA ZPBP2 TIPE1 GTPBP4 SDHAF2 SLC25A6 CAPZA1 RPL36A GRINA CNOT12 GRK3 STT3A ARHGAP31 MOB1A PIGN FBXL8 RPS5 SARS2 HIF1A CNPPD1 PPIA RPS25 MIR3175
FAR1 TRIM5 ATP5ME SNX3 WNT1 CITED2 ARMC5 FOXRED1 NEMP2 UBA2 TRAPPC10 UCP2 TSLIG1 CSTF2T TNFRSF13B NDUFA7 ZNF408 STARD10 FAS-AS1 LMAN1 NDUFC2 ANXA7 MAP3K11 SNORA16A GRAMD1A
CABLES2 H4C2 MRPS7 RBM4B SLC16A1 ZNF706 MAD2L1BP CPSF2 PRKCD BPHL RILPL2 RELA RAD23A WDR48 APLP2 MYO9B FKBP2 HAUS8 RPP38 SLC39A8 ZNRF1 FTH1 RPS6 SYNCRIP CYBA
ARHGEF12 KIF5B HDAC1 ATP2C1 ICAM1 CCDC88B BIRC3 COPA DHPS WDR5B SNX17 MIR4710 MKRN2 PIM2 HARBI1 PPP1R15B CSF1 ACADM TRAF7 TNFSF13B GABPB1-IT1 TMEM131L PHLDA2 PIM3 CGAS
WDR75 TRIM44 PRDM10 APLF NAA15 USP28 TBCCD1 KNTC1 PPME1 RPL34 TONSL METTL1 TBC1D17 NUFIP2 PLCG1 CHTF8 GPX4 NIM1K ZFAND3 IL23R ENO1 PLEKHA8P1 DNAJC7 SEC14L1 RPS24
TMEM39A CRK ELL3 CCDC106 N4BP3 SEPTIN2 FBXL13 MTERF3 CS HNRNPUL2-BSCL2 MCU DIS3 ZFYVE26 TMPO STAG2 OLA1 MRPL44 UBL7 CD82 CTSC TMSB4X USP47 CLUHP3 HNRNPH3 SNRNP27
SNORA78 ANKRD22 MED18 EBAG9 IFNAR1 FADD MIR191 CDC123 SPPL2A PIK3R1 MIR3188 STK11 CCNC SIRT3 DIP2A GNL3 GATD1 NEDD9 KBTBD2 IST1 DLAT ADO CAMTA1 FOXN2 CCDC159
COX15 RIOK1 SPCS2 B4GALT7 FLVCR2 GTPBP2 SEC23B UBXN1 BLOC1S2 SLC2A5 CCDC85B TNFSF4 SVIP SHOC2 CCR10 EPB41L2 CMTR1 GNGT2 MEGF8 IFITM1 RGL2 OTUD4 DUT OPTN RELT
SNRPG ZCCHC3 DDX6 UBAP2 YES1 MIR1538 SECISBP2 BRPF3 UTP4 KSR1 SMCHD1 GHITM SNORD15A NAGK RPS3 GARRE1 TAF13 CLTC ZBTB4 NEU3 COX4I1 TXNDC12 TSC1 WBP1 PPP1R15A
KCTD5 DNAJC30 MTCH2 RPL5 MIR3190 JPT2 WASHC3 ITSN2 CAVIN3 SLC43A3 POLD4 NXT1 TAPBPL SMG7 LIM2 MIR1181 CHIC2 UBE2V2 CREM CWF19L2 GOT1 IL10RA TLR1 TNPO3 COX7A2
EXOSC8 UBE2D3 SERTAD2 CXCL10 ORC4 MED22 WARS2 CABLES1 POC5 NRAS C2CD3 PPP1R16B TIFA TRIP12 SC5D PRR14 NCF4 TYW3 DEGS1 DDX3X ZFP91-CNTF FBXL6 CIDEC ZNF787 NFKB2
MRPL16 RNF4 DNAJA1 AMD1 ERN1 SMS ARID3A AGPS LIN7C IL4R ELMO2 DAP EDEM1 RAB8A PLAGL2 STAT6 MITD1 YIPF3 HILPDA ZNF33A NSMCE1 ATG4D RPLP2 JAK3 PCBP1-AS1
RSF1 DZIP3 SLC4A1AP DPH1 CPEB4 UPF1 CHERP UBE2H EHBP1L1 TICAM2 SMPD1 ZNF766 PPP1R8 ILF3 TPI1P2 RPS7 ALKBH8 ABCA5 DGUOK SIRT6 TYMS H4C1 DDB2 BUD23 MIR4754
GNB1 BTF3L4 GLCCI1 G3BP1 TRPT1 B3GNT2 BAD CCL5 POFUT1 VASP GANAB CREB3 MEF2A MAP3K5 EZH2 RPL28 METTL15 CYB561 MIR3184 C2CD2 KIF20B PNRC2 FCHSD2 TESK2 DCAF17
PIGO MCCC2 CPNE8 PHIP SBNO2 UGCG ING5 TFB1M OTUB1 DALRD3 SLC12A2 PMAIP1 TLN1 NCSTN TYK2 TRAF3IP2-AS1 ADAT3 INO80C KAT6A CSNK1G2 MDC1 HMGB2 ZNF318 CXXC4 RPL7A
SMG1 ME1 SNRPA MMAA TTC3 RMRP SNHG9 ZNF747 CLP1 DR1 MADD ZNF583 FAM111A HIF1AN N4BP2L1 PLK3 WDPCP GRIPAP1 KLF13 CLK4 NAP1L4 ANKRD13D PAN2 PDE7A TMEM126A
ZNF561 SCARNA16 OAZ1 GPBP1 RRP1 MARCKS USP10 TSC22D4 RPL11 DYNLT4 STAT5A SMARCA2 SPCS3 RPL14 PEX7 PHF1 USP12 PSMG3-AS1 PPP6R3 PSMA8 AMACR AKIRIN2 WDR89 SPG7 SLC35B2
CSKMT R3HDM1 EPM2AIP1 TUBA1C DCLRE1C TPST1 SLC71A1 PRKRA METTL21A IL2RB PPP2R5B MIR4505 GPAT4 FNBP1 CDKAL1 PPTC7 FCAMR PAPSS1 HNF1B CIP2A IL27RA POU2AF1 NUP54 TRIM68 CTRB2
ZCCHC2 WDR4 POLR1C CEP135 HSP90B1 CACHD1 GATAD2A SMC6 PATZ1 PSMB8 BRWD1 DHODH CDK17 ORAI1 SPTY2D1 OSBP ICAM2 TNFSF14 SSR1 HARS1 MIR23A GSTP1 HADHB GAS5 STAG3L4
IKZF3 TMEM205 GPR63 CEPT1 HLA-L COG4 HARS2 SOCS1 HCLS1 MYO1G IPPK CASP10 RCOR3 BST2 IFI30 AMER1 PIAS1 COX18 MTA3 SMPD2 PIGP MORC3 TRPM7 ATXN2 ACTG1
KDM5C FAM168A CNTNAP1 NMNAT1 KDM4D H2BC4 MAP3K4 BFAR SUMO3 CEP57 CISD2 PSMD8 FASN PIP5K1B MRPL35 SLC25A40 RPS16 AGBL2 RRAS SNHG1 BSCL2 GRIN2A CCDC28B YJU2 HNRNPUL1
CCNI IER5 IMMP1L TIMM10B METTL2B PPP1CB OGA PACSIN2 CRIP1 MLH1 DDX49 ACTA2 TLL2 ETV6 ZMYND12 RARS2 H2AC6 RAB4B-EGLN2 MED26 VCAM1 FGD2 RNF121 RPS3A RAD21 SIRT1
SRSF3 NHLRC2 DCTD RUVBL2 RPL35 SERPINB8 PPRC1 REL NAT10 ENOPH1 POLR2A CREBZF EEF1G EMP3 ACTR3 ROCK1 LCOR CEP19 SH2D3C ANGPTL6 CNN2 SLAMF7 TBL1X COA4 SNHG5
LSR ANKRA2 LAS1L APRT TP53BP2 VPS26C TAF5 PCBP1 LHFPL6 LINC00265 PBRM1 KDM2A DSCR9 HYOU1 PHAX CD59 PLAGL1 DPP9 MOCS3 PPAN PARN IKBKB SUMO2 LFNG TRMT112
CTBP1 TTC27 TICAM1 SLC35B3 MAN1A1 LPXN DDRGK1 ARHGAP24 RPF2 BMS1 TMEM187 ZNF598 RPL38 TRPM2 GINS1 CFL1P1 VDAC1 PTDSS1 MED20 SYTL3 SNHG12 PTPRCAP SYNGR2 NAPA H3-3B
SREBF2 SIRT2 ZBTB25 RBPJ BIRC2 IFIH1 ADARB2 AIM2 HERPUD1 H2AC11 PTP4A2 KCTD11 TNFAIP3 SCAF11 SNORD74 NFKBIB ATP5PF UBE2S RPL27A RPL18 PGAP2 MIR4453 SNHG8 MIR4645 ZNRD2
DUSP2 TRIM13 CCDC82 DAPP1 MTMR2 HMSD SRGN ZPR1 ZBTB37 TBC1D22B CLEC17A E2F3 HSPD1 DGAT2 PMS2P4 LNPEP STX11 ABCC4 MFSD12 SNORA57 MIR3191 HERC6 GBP4 HSPA4L TAF6L
OST4 NUP210 MIR484 SIDT2 CUL5 TCTA CINP DCAF10 WTAP CSTF3 HMGA1 TKFC DCPS RAB30 PIAS4 CPEB2 SNORA24 KLHL36 NXF1 CEBPG GGA1 EIF4G2 SNRPB RPS28 CBX6
KCNN1 ING2 SENP3-EIF4A1 AKR1A1 KRABD3 DUSP11 AP1S3 CUTC RCSD1 H4C8 ARHGAP1 LIAS SLC35F2 CUTA GEN1 ILK TBC1D12 CMTM3 TBL1XR1 HYCC2 PTPN2 SNHG4 RPL13A ZFHX2 GOPC
HES1 FBXO48 NEK8 H2BC17 RREB1 TIMM21 PCIF1 SLC25A23 RCE1 RBMS3 DCUN1D5 IRF1 TIAL1 TERF2IP TMEM217 EIF4A2 RASAL3 RHOA RNU4ATAC CPPED1 TBPL1 MIR1245A NR3C1 NOB1 ELAC1
UBE2E2 NDUFC2-KCTD14 IRF2 NAP1L1 TMEM41B ARL2BP TRAF4 IMP4 GTF2H1 CD37 XRRA1 RBM7 ZBTB26 NIP7 MSH6 UPF2 CCNL1 MIR4482 INO80D BRAF SUPT7L WAC COQ10B SMG9 ARFGEF2
RPL10A BANF1 NUP160 PHYH LONRF1 ATAD1 FUT4 ZNF878 CFL2 THOC1 ME2 MARCHF7 SEC24A RABL3 PAFAH1B3 FIZ1 TMEM179B SEH1L PTBP1 RASSF3 ACTR2 TMEM9B MS4A1 ATP5IF1 NAB1
HADHA CLIC4 HNRNPA3 CLASP1 SRF POLR2L SLC9A8 GALNT7 GPN1 MAK KDM1B IKZF2 APBB3 SUGT1 MLLT10 ZNF837 CDKL5 INTS5 NR6A1 LDHA ERI2 CASP6 DBF4 HNRNPDL RHOF
PDSS1 H2AX ZNF791 NDE1 EHD1 GART RPL10 RMND5B SART1 BORCS8 AMZ2P1 ERBIN RPL23 NRARP CEP192 SYVN1 CANX ARHGEF1 TRADD LENG9 BCL2L1 PPIF PSMC3 TRAPPC3 PPAN-P2RY11
FAM167A MIRLET7I NOP16 HNRNPA0 HSPA8 ARIH1 ZNF33B MOB4 DNAJB11 POLR2I TPMT SLC37A4 CYB561A3 DYRK1A DRAM2 NCAPD3 DCAF8 SLC20A1 PJVK PPP4R3A GABPB2 MS4A7 SNORD12C EEF1AKMT2 ZBTB17
UBB KRABD5 IKBKE CRY2 ARMC10 NME3 NABP1 B3GALT4 ATP5MC1 CAMK1D HMGXB4 TRIM2 DDI2 NBR1 RPL6 NUTF2 REV3L TOR3A PRDX3 DBI B3GAT3 HACD2 LENG8 GYS1 BZW1
PIGV MED17 FUS SF1 DIPK1A IL10RB ARHGAP45 RPUSD4 NDST2 PFKM EMC8 MRPL32 P4HB CYS1 LRG1 SH2D3A ZFP36 JMJD8 OPA3 GTF2I PTP4A1 TERF2 RNF207 GCDH KLHDC9
ZNF397 BUD31 H2AC17 TMBIM6 SERTAD1 AP1S2 COMMD1 SIRAL1 SNORA26 RPL7L1 TRAPPC8 CTDNEP1 VPS37C UNC93B1 PAXBP1 SNORD48 EI24 WASHC4 PHF21A SLC25A53 CD70 DMWD PAN3-AS1 CDCA4 STAG1
GPATCH4 CCDC121 ZNF700 MRPL20 RGS1 PRRC2C SNORD25 FBXO36 INTS4 ZEB1-AS1 SPHK2 ABT1 CCDC7 ZFP36L2 PREX1 RAP2C CCDC191 NUP35 ATP9B ALG8 GABPA NDUFB7 PPP2R5A CXCR5 RASA1
GRK6 FAM171A1 SAMSN1 MGRN1 PPID RPL9 DPY19L3 NPAT ESCO1 AP4M1 ZNF524 LY75-CD302 FAM234A STK10 CALM3 SLC52A2 L3MBTL4 B4GALT6 ARID2 MAP3K8 GOSR1 MIR4462 LINC00339 COX20 DNAJB12
ZSCAN32 CD40 PSME1 ORC3 H3P6 XAF1 BEX4 TEN1-CDK3 CAPZA2 TIMM8B RPL27 TMEM91 CBX5 NUP98 HNRNPA1P10 NOC3L RPLP1 ARPC5L SELENOW NUP62 HIPK3 CDC73 SASH3 BTG1 SLC2A6
CADM1 MRPL1 MEF2D H2AC21 RPL15 DDB1 PRDM2 ANKRD10 GTF2E1 NHLRC4 CD69 ATG13 AP2A2 SLC25A12 MATR3 EPSTI1 CTNNB1 HPS5 CAMK2D COMMD3-BMI1 CCDC107 BAIAP2L1 ZNF804A HSD17B12 DHRS7B
FAM162A CAPNS1 PJA2 RELB CARD8 THAP9 GHRL MEPCE ESPNP SEPTIN7 DUSP10 SFR1 HDLBP CYTIP RPRD2 GTF3C4 KMT2A BNIP1 TNPO2 STK17B RNF103 SMARCC1 UBN2 RSRC2 LY75
POLA2 DDX31 ENO1-AS1 ANO5 WDR45B SMAD2 ASB1 MBD5 NCOR2 POLR1B CD79A SMAD1 MPZL3 HNRNPUL2 TPP1 THRAP3 FUBP1 RPL13AP5 SLC1A3 PARK7 GTF2B TMEM123 TIMM10 PRPF6 MIR3613
ARFIP2 ACSS1 OCIAD1 ZNF786
